microRNA set: GO0034498 early endosome to golgi transport
Species: Homo sapiens
Database: miEAA, miRWalk GO mature

microRNAs (19):
hsa-miR-484, hsa-miR-92a-3p, hsa-miR-93-3p, hsa-miR-877-5p, hsa-miR-744-5p, hsa-miR-107, hsa-miR-17-5p, hsa-miR-124-3p, hsa-miR-28-5p, hsa-miR-423-5p, hsa-miR-193b-3p, hsa-miR-95-3p, hsa-miR-18a-3p, hsa-miR-28-3p, hsa-miR-192-5p, hsa-miR-324-3p, hsa-miR-215-5p, hsa-miR-197-3p, hsa-miR-34a-5p
